Set: msi1
Species: Homo sapiens
Database: Harmonizome dataset GeneRIF Biological Term Annotations
Description: musashi RNA-binding protein 1. This gene encodes a protein containing two conserved tandem RNA recognition motifs. Similar proteins in other species function as RNA-binding proteins and play central roles in posttranscriptional gene regulation. Expression of this gene has been correlated with the grade of the malignancy and proliferative activity in gliomas and melanomas. A pseudogene for this gene is located on chromosome 11q13. [provided by RefSeq, Jul 2008] (NCBI Entrez Gene Database, 4440)
Set type: biological term
Association: gene-biological term associations from literature-supported statements describing functions of genes
Measurement: association by literature curation

Genes (4):
- MSI2 (musashi RNA binding protein 2)
- APC (APC regulator of Wnt signaling pathway)
- ALDH1A1 (aldehyde dehydrogenase 1 family member A1)
- MSI1 (musashi RNA binding protein 1)
